Organism: Homo sapiens
Source: Harmonizome dataset GeneRIF Biological Term Annotations
Set type: biological term
Association: gene-biological term associations from literature-supported statements describing functions of genes
Measurement: association by literature curation

Genes (105):
GRK3, H4C16, MAPK3, STAT1, CREBBP, SMAD3, HDAC6, MIR192, KLF5, GSK3B, TNFRSF10B, KIAA0319, AURKB, MAPK1, TERT, FOXO1, DPF2, RUNX1T1, TP53, MYC, HBG1, ERBB2, GAPDH, BRD4, SIRT1,
MCM10, TNFSF10, ITPK1, XRCC6, AKT1, SLC3A2, RUNX1, SOX2, CD36, PBRM1, RGS2, MAPT, MXI1, BRD2, CRP, TGM5, ATG7, FCN1, NAT1, NFKB1, KLF1, KAT2A, NAA50, AURKA, STAT3,
PCSK9, CDK1, SP1, SAT1, SIRT3, TAF5L, SIRT2, TCF15, NAA40, TRIM28, KAT6B, CRYGD, KAT8, KAT2B, NOS3, NPM1, CAV1, ESRRA, GHRL, HDAC1, PPARGC1A, NKX2-1, CHIT1, KAT6A, SIRT7,
H3-4, ATAT1, FOXP3, SP3, TCF3, SPAST, RASSF1, OGG1, HNRNPU, CFLAR, DIRAS3, ADAM19, ETV1, PPARGC1B, BCL6, CTSD, IGFBP1, MEF2C, TNF, RELA, EP300, ETS1, SRRD, GATA2, CRYAA,
SNCA, TGFB1, CD44, SIRT6, HIPK2

Gene set: acetylated
